microRNA set: GCUAAGG
Species: Mus musculus
Database: miEAA, miRBase Seed family mature

microRNAs (1):
- mmu-miR-6366
